Organism: Homo sapiens
Source: miEAA, miRWalk GO mature

microRNAs (19):
hsa-miR-30a-5p, hsa-miR-186-5p, hsa-miR-16-5p, hsa-let-7a-5p, hsa-miR-106a-5p, hsa-miR-320a-3p, hsa-miR-93-5p, hsa-miR-100-5p, hsa-miR-92a-3p, hsa-miR-34a-5p, hsa-miR-26b-5p, hsa-miR-181b-5p, hsa-let-7d-5p, hsa-miR-326, hsa-miR-196a-5p, hsa-miR-342-3p, hsa-miR-193b-3p, hsa-miR-103a-3p, hsa-miR-17-3p

microRNA set: GO0000018 regulation of dna recombination
